Disease: IFIH1-related type 1 interferonopathy
Species: Homo sapiens
Database: GenCC gene-disease validity submissions
Identifier: MONDO:0700262

Genes (1):
- IFIH1 (interferon induced with helicase C domain 1): definitive (autosomal dominant, ClinGen) PMID:24686847 PMID:24995871
